Organism: Mus musculus
Source: Enrichr library CellMarker 2024
Set type: marker genes of a cell type
Resource: http://bio-bigdata.hrbmu.edu.cn/CellMarker/

Genes (10):
Fbln7, Runx2, Sost, Dmp1, Irx5, Sp7, Ibsp, Phex, Ptprz1, Col1a1

Set: Osteocyte Bone Marrow Mouse
